Gene list: Resident AM #1 1 Mould Et Al. 2019
Species: Homo sapiens
Database: Enrichr library MAGNET 2023
Set type: genes differentially expressed in disease samples or models against controls
Resource: https://magnet-winterlab.herokuapp.com/

Genes (25):
ADIPOR2, APLP2, ATP6V0D2, CAMK1D, CD9, CDK8, CLEC7A, CMSS1, HSP90B1, IL31RA, KCNIP4, KPNA1, LPL, LSP1, MRC1, NR1D1, NR2F6, PALB2, PLET1, PPARG, SEMA3C, SPATA6, TCF7L2, TXNIP, VRTN
